# UUUCUUC

Organism: Arabidopsis thaliana
Source: miEAA, miRBase Seed family mature

microRNAs (1):
- ath-miR838
